parathyroid adenoma
Homo sapiens, Rat Genome Database disease ontology annotations

A parathyroid gland benign neoplam that is located in the parathyroid.

Identifier: DOID:7608
Synonyms: adenoma of parathyroid; adenoma of the parathyroid gland; parathyroid adenomas
Parent terms: is a parathyroid gland benign neoplasm; is a adenoma
Evidence codes: IAGP association of genotype and phenotype

Genes annotated directly (2):
- CDC73 (cell division cycle 73): IAGP from ClinVar PMID:12434154
- MEN1 (menin 1): IAGP from ClinVar PMID:12016472
